DNA ligase IV complex
Arabidopsis thaliana, Gene Ontology annotations

A eukaryotically conserved protein complex that contains DNA ligase IV and is involved in DNA repair by non-homologous end joining; in addition to the ligase, the complex also contains XRCC4 or a homolog, e.g. Saccharomyces Lif1p.

Identifier: GO:0032807
Synonyms: DNA ligase IV-XRCC4 complex
Parent terms: is a nonhomologous end joining complex; is a nuclear protein-containing complex
Aspect: cellular component
Evidence codes: IBA biological aspect of ancestor

Genes annotated directly (2):
- XRCC4 (DNA ligase IV-binding protein): part of, IBA
- ATLIG4 (DNA ligase IV): part of, IBA
